# B cell receptor complex

Organism: Rattus norvegicus
Source: Gene Ontology annotations
Aspect: cellular component
Evidence codes: IBA biological aspect of ancestor; IEA electronic annotation; ISO sequence orthology

An immunoglobulin complex that is present in the plasma membrane of B cells and that in its canonical form is composed of two identical immunoglobulin heavy chains and two identical immunoglobulin light chains and a signaling subunit, a heterodimer of the Ig-alpha and Ig-beta proteins.

Genes annotated directly (4):
- Cd79a (CD79a molecule): part of, IBA; IEA; ISO
- Cd79b (CD79b molecule): part of, IBA; IEA; ISO
- Lime1 (Lck interacting transmembrane adaptor 1): part of, IEA; ISO
- Syk (spleen associated tyrosine kinase): part of, ISO

Identifier: GO:0019815
Synonyms: B lymphocyte receptor complex; B-cell receptor complex; B-lymphocyte receptor complex; BCR complex; immunoglobulin complex, membrane bound
Parent terms: is a immunoglobulin complex; is a plasma membrane signaling receptor complex
Child terms with annotated genes: IgM B cell receptor complex (2)
